# regulatory RNA binding

Organism: Escherichia coli K-12
Source: Gene Ontology annotations
Aspect: molecular function
Evidence codes: IDA direct assay

Binding to a small regulatory RNA, a short RNA (usually 50-200 nt long) that is either independently transcribed or processed from a longer RNA by an RNAse enzyme.

Genes annotated directly (2):
- rfaH (transcription antiterminator RfaH): enables, IDA PMID:27629414
- spfP (dual-function small protein SpfP): enables, IDA PMID:35239441

Identifier: GO:0061980
Parent terms: is a RNA binding
